Organism: Homo sapiens
Source: DSigDB
Evidence: PubChem bioassay activity

Targets (1):
- TDP1 (tyrosyl-DNA phosphodiesterase 1): Potency 4.6109 uM

Compound: Gemifloxacin mesylate
